TXNL1 (Homo sapiens): relations recorded in curated interaction databases

TXNL1 interacts with AAR2 (BioGRID) [PMID 28515276]; ACO2 (BioGRID) [PMID 31536960]; ACTR1A (BioGRID) [PMID 34079125]; ADRM1 (BioGRID) [PMID 22863883, 27114451]; AFDN (BioGRID) [PMID 34079125]; AGBL4 (BioGRID) [PMID 36674791]; ANXA5 (BioGRID) [PMID 31536960]; AP2B1 (BioGRID) [PMID 34079125]; AR (BioGRID) [PMID 33640491]; ATG16L1 (BioGRID) [PMID 37689310]; ATP6V1A (BioGRID) [PMID 22939629]; B3GAT1 (BioGRID) [PMID 34079125]; BCAP31 (BioGRID) [PMID 34079125]; BRD4 (BioGRID) [PMID 32416067]; BTRC (BioGRID) [PMID 25900982]; BZW1 (BioGRID) [PMID 35831314]; CANX (IntAct/BioGRID) [PMID 29568061]; CCNF (BioGRID) [PMID 33729478, 36114006]; CCT2 (BioGRID) [PMID 22939629]; CCT4 (BioGRID) [PMID 22939629]; CCT5 (BioGRID) [PMID 22939629]; CDC42 (BioGRID) [PMID 31478661]; CDK5RAP2 (BioGRID) [PMID 34079125]; CENPA (BioGRID) [PMID 34079125]; CEP135 (BioGRID) [PMID 34079125].
TXNL1 interacts with CFTR (IntAct) [PMID 36012204]; CHMP4B (BioGRID) [PMID 35831314]; CIAO1 (BioGRID) [PMID 37689310]; CLIC1 (BioGRID) [PMID 31536960]; CLTA (BioGRID) [PMID 34079125]; CLTB (BioGRID) [PMID 34079125]; CNOT1 (BioGRID) [PMID 29395067]; CNOT9 (BioGRID) [PMID 29395067]; COLEC10 (HPRD) [PMID 16236267]; COP1 (BioGRID) [PMID 37689310]; CORO1B (BioGRID) [PMID 26344197, 35831314]; CSE1L (BioGRID) [PMID 22939629]; CTNNA1 (BioGRID) [PMID 37381005]; CTNNB1 (BioGRID) [PMID 34079125]; DCAF4 (BioGRID) [PMID 37689310]; DCTN1 (BioGRID) [PMID 34079125]; DDI2 (BioGRID) [PMID 27114451]; DDX39A (BioGRID) [PMID 35831314]; DDX39B (BioGRID) [PMID 22939629]; DEK (BioGRID) [PMID 35831314]; DET1 (BioGRID) [PMID 37689310]; DHFR2 (BioGRID) [PMID 34079125]; DHX40 (BioGRID) [PMID 34079125]; DHX9 (BioGRID) [PMID 26344197]; DIRAS3 (BioGRID) [PMID 34079125].
TXNL1 interacts with DNAJC10 (BioGRID) [PMID 26344197]; DNAJC22 (BioGRID) [PMID 33957083]; DNAJC4 (BioGRID) [PMID 33957083]; DNAJC5G (BioGRID) [PMID 33957083]; E2F4 (BioGRID) [PMID 35253629]; ECPAS (BioGRID) [PMID 22863883]; EED (BioGRID) [PMID 37689310]; EEF1A1 (BioGRID) [PMID 19349277]; EFTUD2 (BioGRID) [PMID 28515276]; EIF2S2 (BioGRID) [PMID 35831314]; EIF3L (BioGRID) [PMID 35831314]; EIF6 (BioGRID) [PMID 34079125]; EXOSC10 (BioGRID) [PMID 29395067]; FAM24B (BioGRID) [PMID 33961781]; FBL (BioGRID) [PMID 34079125]; FDX2 (BioGRID) [PMID 31536960]; FLNB (BioGRID) [PMID 22863883]; FLNC (BioGRID) [PMID 22863883]; GAPVD1 (BioGRID) [PMID 35831314]; GBF1 (BioGRID) [PMID 31519766]; GCSH (BioGRID) [PMID 31536960]; GJD3 (BioGRID) [PMID 34079125]; GNB2 (BioGRID) [PMID 37689310]; GOLGA2 (BioGRID) [PMID 34079125]; GOT1 (BioGRID) [PMID 33961781].
TXNL1 interacts with GRHPR (BioGRID) [PMID 31536960]; GSK3A (BioGRID) [PMID 36779422]; GSK3B (BioGRID) [PMID 36779422]; GSTO1 (BioGRID) [PMID 31536960]; GSTP1 (BioGRID) [PMID 31536960]; HDAC2 (BioGRID) [PMID 35831314]; HID1 (BioGRID) [PMID 35831314]; HINT2 (BioGRID) [PMID 31536960]; HMGB1 (BioGRID) [PMID 35831314]; HNF4A (BIND) [PMID 14988562]; HSP90B1 (BioGRID) [PMID 35831314]; HSPA8 (BioGRID) [PMID 32687490]; HSPB1 (IntAct/BioGRID) [PMID 25277244]; HTRA4 (IntAct/BioGRID) [PMID 31470122]; IDH2 (BioGRID) [PMID 31536960]; INS (BioGRID) [PMID 32457219]; ISG15 (BioGRID) [PMID 34599178]; KCMF1 (BioGRID) [PMID 22863883]; KDM1A (BioGRID) [PMID 34079125, 34709266]; KIF2A (BioGRID) [PMID 34079125]; KRT18 (BioGRID) [PMID 34079125]; KRT8 (BioGRID) [PMID 34079125]; LACTB2 (BioGRID) [PMID 22939629]; LATS1 (BioGRID) [PMID 34079125]; LMAN1 (BioGRID) [PMID 34079125].
TXNL1 interacts with LSM7 (BioGRID) [PMID 26344197]; MAGOHB (BioGRID) [PMID 35831314]; MAPT (IntAct) [PMID 26269332, 35063084]; MFN2 (BioGRID) [PMID 32877691]; MOB2 (BioGRID) [PMID 37536630]; MTCH1 (BioGRID) [PMID 32877691]; MTX2 (BioGRID) [PMID 32877691]; MYC (BioGRID) [PMID 30415952]; MYO1C (BioGRID) [PMID 35831314]; MYO6 (IntAct/BioGRID) [PMID 29467281]; NCAPD2 (BioGRID) [PMID 22863883]; NDUFAB1 (BioGRID) [PMID 31536960]; NR2C2 (BioGRID) [PMID 30463901]; NTRK1 (BioGRID) [PMID 25921289]; NUP35 (BioGRID) [PMID 32344865]; NUP43 (BioGRID) [PMID 37689310]; NUPR1 (BioGRID) [PMID 32780723]; P4HB (BioGRID) [PMID 22939629]; PARN (BioGRID) [PMID 35831314]; PAWR (BioGRID) [PMID 35831314]; PCNT (BioGRID) [PMID 34079125]; PDIA6 (BioGRID) [PMID 22939629]; PGM1 (BioGRID) [PMID 31536960]; PHF21A (BioGRID) [PMID 34709266]; PHLPP1 (BioGRID) [PMID 33397691].
TXNL1 interacts with PIH1D1 (BioGRID) [PMID 28515276]; PLK4 (BioGRID) [PMID 27872092]; PMPCB (BioGRID) [PMID 31536960]; POLR1E (BioGRID) [PMID 34079125]; PPP1R2P4 (BioGRID) [PMID 22863883]; PRDX6 (BioGRID) [PMID 31536960]; PRNP (IntAct/BioGRID) [PMID 29791485]; PRPF8 (BioGRID) [PMID 34079125]; PSMA1 (BioGRID) [PMID 19349280, 35831314]; PSMA6 (BioGRID) [PMID 19781552, 35831314]; PSMA7 (BioGRID) [PMID 35831314]; PSMB2 (BioGRID) [PMID 32723828]; PSMC1 (IntAct/BioGRID) [PMID 22863883, 26496610]; PSMC2 (BioGRID) [PMID 22863883]; PSMC3 (BioGRID) [PMID 19349277, 28292943]; PSMC4 (BioGRID) [PMID 35271311]; PSMC6 (BioGRID) [PMID 22863883]; PSMD1 (BioGRID) [PMID 22863883]; PSMD12 (BioGRID) [PMID 22863883]; PSMD13 (BioGRID) [PMID 22863883]; PSMD14 (IntAct/BioGRID) [PMID 19349277, 19781552, 26496610]; PSMD2 (BioGRID) [PMID 22863883]; PSMD3 (BioGRID) [PMID 22863883]; PSMD4 (BioGRID) [PMID 19349277, 22863883, 27114451]; PSMD6 (IntAct) [PMID 17353931].
TXNL1 interacts with PSMD7 (BioGRID) [PMID 19349280]; PSMD8 (BioGRID) [PMID 22863883]; PTPN2 (BioGRID) [PMID 28675297]; PXMP2 (BioGRID) [PMID 34079125]; RAD23A (BioGRID) [PMID 19013454]; RAD23B (BioGRID) [PMID 27114451]; RCOR1 (BioGRID) [PMID 34709266]; RHBDF2 (BioGRID) [PMID 31177093]; RHOBTB1 (BioGRID) [PMID 31871319]; RHOBTB2 (BioGRID) [PMID 31871319]; RHOG (BioGRID) [PMID 31871319]; RHOU (BioGRID) [PMID 31871319]; RHOV (BioGRID) [PMID 31871319]; RIGI (BioGRID) [PMID 32513696]; RIOX2 (BioGRID) [PMID 22939629]; RND1 (BioGRID) [PMID 31871319]; RND2 (BioGRID) [PMID 31871319]; RND3 (BioGRID) [PMID 31871319]; RPL31 (BioGRID) [PMID 34079125]; RPS20 (BioGRID) [PMID 34079125]; RPS24 (BioGRID) [PMID 34079125]; RPS6 (BioGRID) [PMID 34079125]; SAMM50 (BioGRID) [PMID 32877691]; SASS6 (BioGRID) [PMID 34079125]; SDC1 (BioGRID) [PMID 33961781].
TXNL1 interacts with SEM1 (IntAct/BioGRID) [PMID 24811749]; SFN (BioGRID) [PMID 26344197]; SH3BP4 (IntAct/BioGRID) [PMID 18654987]; SHARPIN (BioGRID) [PMID 28775156]; SLC25A46 (BioGRID) [PMID 32877691]; SLC25A51 (BioGRID) [PMID 32877691]; SNRNP40 (BioGRID) [PMID 37689310]; SOD1 (BioGRID) [PMID 31536960]; SPANXN4 (BioGRID) [PMID 33961781]; SQSTM1 (BioGRID) [PMID 22863883]; STIL (BioGRID) [PMID 34079125]; TAF6 (BioGRID) [PMID 35831314]; TENT5C (BioGRID) [PMID 32963011]; TGOLN2 (BioGRID) [PMID 35696571]; TIA1 (BioGRID) [PMID 29395067]; TIPARP (BioGRID) [PMID 35439318]; TMOD1 (BioGRID) [PMID 34079125]; TMPO (BioGRID) [PMID 28902428]; TOR1AIP2 (BioGRID) [PMID 37689310]; TPI1 (BioGRID) [PMID 31536960]; TRIM26 (BioGRID) [PMID 33869196]; TRIM67 (BioGRID) [PMID 36215168]; TUBB4B (BioGRID) [PMID 35831314]; TXNDC17 (BioGRID) [PMID 22939629]; TXNIP (BioGRID) [PMID 27437069].
TXNL1 interacts with UBC (BioGRID) [PMID 16196087, 33141564]; UBE2H (BioGRID) [PMID 22939629]; UBE3A (IntAct/BioGRID) [PMID 22645313, 22939629, 29426014]; UCHL5 (IntAct/BioGRID) [PMID 19615732, 22863883]; UNK (BioGRID) [PMID 25737280]; URM1 (BioGRID) [PMID 22939629]; USP14 (IntAct/BioGRID) [PMID 19615732, 30425250]; USP16 (BioGRID) [PMID 22939629]; USP5 (BioGRID) [PMID 22939629]; USP7 (BioGRID) [PMID 22939629]; VCL (BioGRID) [PMID 22939629]; WDTC1 (BioGRID) [PMID 37689310]; WFDC9 (BioGRID) [PMID 33961781]; WSB2 (BioGRID) [PMID 37689310]; XPOT (BioGRID) [PMID 22939629]; ZRANB1 (BioGRID) [PMID 35944360].